Organism: Arabidopsis thaliana
Source: Gene Ontology annotations
Aspect: cellular component
Evidence codes: IBA biological aspect of ancestor; IEA electronic annotation; IPI physical interaction; TAS traceable author statement

Genes annotated directly (19):
- AT2G36540 (Haloacid dehalogenase-like hydrolase (HAD) superfamily protein): part of, IBA; IEA
- AT2G36550 (haloacid dehalogenase-like hydrolase family protein): part of, IEA
- AT3G29760 (Haloacid dehalogenase-like hydrolase (HAD) superfamily protein): part of, IBA; IEA
- AT3G49560: part of, IPI with TOM40 PMID:27789739
- AT5G24650: part of, IPI with TOM40 PMID:27789739; IEA
- AT5G61880 (Protein Transporter, Pam16): part of, IEA
- SD3: part of, IEA; IBA
- TIM17-1: part of, TAS PMID:12692332; IBA
- TIM17-2: part of, TAS PMID:12692332; IBA
- TIM17-3: part of, TAS PMID:12692332; IBA
- TIM23-1: part of, TAS PMID:12692332; IBA
- TIM23-2: part of, IEA; IBA
- TIM44-1: part of, TAS PMID:12692332; IEA
- TIM44-2: part of, TAS PMID:12692332; IEA
- TOM20-1 (translocase outer membrane 20-1): part of, TAS PMID:11161051
- TOM20-2 (translocase outer membrane 20-2): part of, TAS PMID:11161051; IEA
- TOM20-3 (translocase of outer membrane 20 kDa subunit 3): part of, TAS PMID:11161051; IEA
- TOM20-4 (translocase of outer membrane 20-4): part of, TAS PMID:11161051
- TXR1 (Protein Transporter, Pam16): part of, IEA

Genes annotated directly: part of, IBA (4):
TIM23-3 AT4G26190 TIM50 AT3G07910

Further genes annotated to more specific terms (5):
AR192 AT2G35795 AT3G09700 AT5G03030 MGE1

GO term: TIM23 mitochondrial import inner membrane translocase complex
The protein transport machinery of the mitochondrial inner membrane that typically transports proteins that possess a matrix-targeting N-terminal presequence. The TIM23 complex contains three essential Tim proteins: Tim17 and Tim23 are thought to build a preprotein translocation channel while Tim44 interacts transiently with the matrix heat-shock protein Hsp70 to form an ATP-driven import motor.
Identifier: GO:0005744
Synonyms: mitochondrial inner membrane pre-sequence translocase complex; mitochondrial inner membrane presequence translocase complex; Tim23 complex
Parent terms: is a inner mitochondrial membrane protein complex
Child terms with annotated genes: PAM complex, Tim23 associated import motor (9)
